# NKX6-1 (NK6 homeobox 1)

Organism: Homo sapiens
Source: ChEA3 tissue library, upper GI
Content: genes co-expressed with the factor in samples of this tissue

Co-expressed genes (300):
AC060834.2, PCDHB8, RP11-344P13.3, FSIP1, ST13P5, MMP21, KCNK3, RPS15AP1, PRKN, DPYSL4, PCSK4, SPACA3, TSHZ1, GPR137, HTATSF1, CTD-2561J22.3, TPBG, POU6F1, RP11-165H4.2, RP11-73B8.1, UBTD1, ABCA10, IL31RA, SNORC, ARB2A,
BRK1, LRRC4B, BCHE, FICD, NFIA, MIP, CD40LG, CD180, RP11-96C23.11, MAP2K5, KCNH7, ZNF579, MBTD1, LRRTM1, FNDC1, SMIM30, C16orf95, AC010733.5, MBL1P, RFNG, MTND6P3, DNAJC8, RP1-228P16.1, SGCB, C1orf87,
ECI1, ATP1B2, ABCA17P, CTD-2651B20.4, RP1-191J18.65, MTCO1P25, PLCXD2, ADAM22, RCAN2, CTB-95D12.1, STAMBPL1, SIRPB2, F2RL2, AGER, RAB40B, CYLC2, FAM171A1, PCMTD1, PTCHD1, RGL1, AC004019.10, CCDC159, OGN, FXYD6, LYSMD2,
NTN1, EPN2, BRD2, GATA3, APEH, RPL3P3, ADCK5, GDNF, LRRC74A, DTX3, LST1, RP11-48B14.1, TMEM64, THAP8, SGCE, DAAM1, DDIT4, USP40, PARP11, PLXND1, GAS2, RUNX1T1, RAD50, HEPHL1, BBS9,
LRRN3, ARGFXP1, RNF220, CACUL1, ANTXR1, TMEM150A, AC016894.1, SPARCL1, ROMO1, SCAND1, ZSCAN22, CYP39A1, TMEM156, PPP1R1C, ZFP91-CNTF, PEX11A, AGAP1, MZT2B, ASLP1, DNAI2, KIF26B, BAG2, IGHVII-23-1, GDF10, SLC2A13,
CASS4, TLR6, S100A13, MRGPRX2, CYP3A51P, TEAD4, NYAP1, CCDC136, SNU13, KCNMA1, ZNF700, PDLIM3, ZNF404, WWC3, B4GALT7, FBXO32, GFRA1, ECHDC2, NEURL1B, RP11-467M13.3, ACTG2, SHOC2, TMCO5B, RP11-71H17.1, IFI27L1,
LRRC75B, KDELR1, MEMO1P3, INAFM1, PPP1R11, FOXP2, SUMO1P1, MRGPRX1, CARD10, SGO1P2, FRMPD4, SUSD6, RP11-240B13.2, RP11-12A20.7, PRKXP1, CALD1, NKIRAS2, ACTR1B, ABHD5, LUZP2, RP11-255M6.1, PHEX, SDE2, FAM24B, FZD7,
PCLO, ITGB1P1, TCEA2, TBX4, LGI3, PDCL3P6, PCDH7, ITGA8, SLC6A17, YBX2, MKNK1, RGMA, ERMARD, MYL6, DNAJC19, CDC37L1, GABRG2, PPP1R12A, RPSAP36, CSRP2, RPL5P27, SLC25A27, RASA3, EIF4EBP3, AP5S1,
AC023908.1, MRAP2, CNTN2, PRPF40B, PAQR9, MATN2, KRT18P36, GIGYF2, ZSCAN31, LGALS1, LYSMD4, ZNF584, C1orf52, ST3GAL5, HSPE1, ZBTB26, HSPA1B, CLHC1, RTL8C, TLCD4-RWDD3, TSLIG2, DPP10, COL6A1, PCYT1B, GFPT2,
DAB2, RAI14, RP11-613C6.4, COPG2, MAGEB16, LRFN1, HHAT, ABL1, LCN12, FGF7, DUSP1, AC079753.4, UQCC3, TLE4, FAM90A15, BRD3OS, FAM90A18, FAM90A19, FAM90A16, FAM90A3, VN1R12P, OSR1, FAM90A9, RP11-374M1.10, INSM2,
FLOT1, SEC31B, FAM90A14, GOLIM4, FAM90A5, PBX3, CTD-3092A11.1, AP000949.1, CUBNP2, GTF2IP1, C22orf39, RPS24P7, CTSLP8, HSPA13, RP11-686D22.7, STRADBP1, RP11-751K21.1, P4HA2, TBX5, PMP2, TSHB, PDE5A, ADAMTS19, RNF181, ZNF358,
SCP2, RP11-435F17.1, ABHD15, MAPKAP1, S100PBP, CCN5, TSKU, BORCS8, CICP9, CCDC13, RPS4XP18, PTTG3P, SPON2, ADCY5, GLIPR1L1, UGDH, HOXB13, AFG3L2, EEPD1, COL26A1, AGBL4, ZNF512B, TRIM23, CCDC178, RP11-128B16.5
